Organism: Xenopus laevis
Source: Xenbase phenotype annotations

Genes whose perturbation gives this phenotype (14):
- aldh1a2.L (aldehyde dehydrogenase 1 family member A2 L homeolog): morpholino injection PMID:32918369
- aldh1a2.S (aldehyde dehydrogenase 1 family member A2 S homeolog): morpholino injection PMID:32918369
- cdr2.L (cerebellar degeneration related protein 2 L homeolog): morpholino injection PMID:33819264
- cdr2.S (cerebellar degeneration related protein 2 S homeolog): morpholino injection PMID:33819264
- chd1.L (chromodomain helicase DNA binding protein 1 L homeolog): morpholino injection PMID:32918369; CRISPR PMID:32918369
- chd1.S (chromodomain helicase DNA binding protein 1 S homeolog): morpholino injection PMID:32918369; CRISPR PMID:32918369
- dsp.L (desmoplakin L homeolog): morpholino injection PMID:30935896; CRISPR PMID:30935896
- dsp.S (desmoplakin S homeolog): morpholino injection PMID:30935896; CRISPR PMID:30935896
- kmt2d.L (lysine methyltransferase 2D L homeolog): morpholino injection PMID:31813957
- letm1.L (leucine zipper-EF-hand containing transmembrane protein 1 L homeolog): morpholino injection PMID:31031646
- nelfa.L (negative elongation factor complex member A L homeolog): morpholino injection PMID:31031646
- nsd2.L (nuclear receptor binding SET domain protein 2 L homeolog): morpholino injection PMID:31031646
- polr3e.L (polymerase (RNA) III (DNA directed) polypeptide E (80kD) L homeolog): morpholino injection PMID:33819264
- tacc3.L (transforming acidic coiled-coil containing protein 3 L homeolog): morpholino injection PMID:31031646

Phenotype: abnormal craniofacial region morphology
Any unspecified morphological anomaly of the craniofacial region, such as, for example, abnormal shape or colour.
Identifier: XPO:0102734
Synonyms: abnormal morphology of craniofacial region
